GO term: microtubule minus-end
Species: Rattus norvegicus
Database: Gene Ontology annotations
Description: The end of a microtubule that does not preferentially grow (polymerize).
Identifier: GO:0036449
Synonyms: microtubule minus end
Parent terms: is a microtubule end
Aspect: cellular component
Evidence codes: IBA biological aspect of ancestor; IEA electronic annotation; ISO sequence orthology; ISS sequence or structural similarity

Genes annotated directly (6):
- Abraxas2 (abraxas 2, BRISC complex subunit): colocalizes with, IEA | located in, ISO
- Aspm (assembly factor for spindle microtubules): located in, IEA; ISO
- Camsap1 (calmodulin regulated spectrin-associated protein 1): colocalizes with, ISS; IBA; IEA | located in, ISO
- Camsap2 (calmodulin regulated spectrin-associated protein family, member 2): colocalizes with, ISS; IBA; IEA | located in, IEA; ISO
- Camsap3 (calmodulin regulated spectrin-associated protein family, member 3): colocalizes with, IEA | located in, IEA; ISO
- Numa1 (nuclear mitotic apparatus protein 1): located in, IEA; ISO
